# GOBP_POSITIVE_REGULATION_OF_TOLL_LIKE_RECEPTOR_9_SIGNALING_PATHWAY

Organism: Homo sapiens
Source: MSigDB 2026.2.Hs, GO biological process

positive regulation of toll-like receptor 9 signaling pathway

Members (12):
ADCY7, EGFR, HMGB1, LYN, MSR1, RSAD2, RTN4, SLC15A4, SYK, TASL, TLR9, ZDHHC3

Exact source: GO:0034165
